increased cellular glutathione level during nitrogen starvation
Schizosaccharomyces pombe, PomBase single-locus phenotype annotations

A cell phenotype in which the amount of glutathione (GSH) measured in a cell that is subject to nitrogen starvation is higher than normal.

Identifier: FYPO:0004140
Synonyms: increased cellular glutathione level during nitrogen depletion; increased cellular glutathione level during nitrogen deprivation; increased cellular GSH level during nitrogen starvation; increased cellular L-gamma-glutamyl-L-cysteinylglycine level during nitrogen starvation; increased cellular reduced glutathione level during nitrogen starvation
Parent terms: is a increased level of substance in cell; is a altered level of substance in cell during nitrogen starvation

Genes whose perturbation gives this phenotype (1):
- ggt2 (gamma-glutamyltranspeptidase Ggt2): ggt2+ (wild_type, Overexpression, Substance quantification) PMID:18337696
